# ZBTB3 human tf ARCHS4 coexpression

Organism: Homo sapiens
Source: Enrichr library ARCHS4 TFs Coexp
Set type: genes whose expression correlates most with the named gene across public RNA-seq samples
Resource: http://amp.pharm.mssm.edu/archs4

Genes (299):
AAMDC, ABCB9, AC009967.3, AC012454.4, AC016712.1, AC073065.3, AC110926.4, AC111200.2, AC156455.2, ACOXL, ACTR3C, ADGRD2, AFG2A, AL354828.2, ALG14, AMD1P4, ANKRD62, AP003068.18, AP006285.1, AP006285.2, AP1S3, AP4M1, AP4S1, ARHGAP42P5, AS3MT,
ASB18, ATP1A4, BCRP7, BMPR1A, BNIP3P28, BNIP3P37, C12orf43, C12orf60, C16orf95, C17orf75, C19orf25, C1orf167, C2orf81, C2orf92, C4orf36, C5AR2, CA5A, CABP4, CATIP, CATSPER2, CCNB3P1, CENATAC, CFAP74, CFAP92, CFAP97D1,
CHAF1B, CHST12, CIBAR1P2, CICP27, CIMIP2A, CINP, CMB9-22P13.1, CNR2, COPS7B, COQ6, CRACR2A, CRPPA, CRX, CTB-134H23.3, CTB-54O9.9, CTC-281F24.3, CTD-2026D20.3, CTD-2521M24.4, DLEU1, DMC1, DOCK8-AS1, DRC8, EFCAB11, EIF3EP2, EXD3,
F2RL3, FAAP24, FAM124A, FAM177A1, FAM221A, FBXL18, FBXO48, FCAR, FCSK, FOXL2NB, FUT1, GABPB2, GDF5, GEMIN6, GLB1L3, GSTO2, GTF2IP7, GTF2IRD2, GTPBP10, HCAR1, HERC2P5, HERC2P8, HINFP, HMGB1P39, HNRNPA1P54,
HSPE1P10, HYKK, HYPK, IFT22, IGHVII-30-43, IHO1, INGX, IZUMO2, KB-1980E6.2, KCNA7, KCNG4, KCTD19, KIF6, KIR3DX1, LCTL, LINC02210, LINC03042, LRMDA, LRRC57, LRTOMT, LYPD5, LYRM4, MANSC1, MARVELD2, MARVELD3,
MAS1, MCF2L2, MDS2, MED15P9, METTL2A, METTL2B, MGC2752, MITD1, MOGAT3, MORN3, MPLKIP, MPV17L, MRPS17P1, MTND4P30, MYO18A, NANOG, NEK5, NIFKP4, NKAP, NMNAT1, NPFFR1, NUGGC, OLA1P3, OLAH, OPA3,
OR7D2, OSTN, OTUD6A, P2RX5-TAX1BP3, PCBD2, PCDHA4, PCDHA9, PCDHB1, PCDHGA6, PDCD6IPP2, PDE4C, PDZD7, PGBD4, PKD1L2, PKD2L2, PKNOX1, PLA2G4C, PPP5D1P, PRR19, PRR3, PRSS27, PSMD9, PTGES3L, QTRT1, RAD51D,
RASGRP3, RGS9, RILPL1, RIPPLY3, RNF135, RNFT2, RP1-296G17.3, RP1-34L19.1, RP11-1016B18.1, RP11-111M22.2, RP11-134F2.7, RP11-15G8.1, RP11-229P13.2, RP11-231P20.2, RP11-270M14.1, RP11-286N22.8, RP11-2I17.1, RP11-307A17.2, RP11-310N16.1, RP11-339B9.1, RP11-346I3.2, RP11-473P24.2, RP11-566K19.12, RP11-570L14.1, RP11-586D19.1,
RP11-617J18.1, RP11-624J6.2, RP11-648O15.1, RP11-730A19.5, RP11-791G16.2, RP11-809N15.3, RP11-820K3.3, RP11-84O12.2, RP13-130D24.1, RP5-1000K24.2, RPL29P25, RPL5P24, RPS6KA5, RPS6P20, RSKR, SAG, SCLY, SERF1A, SIGLEC8, SLC25A16, SLC25A21, SLC25A45, SLC26A8, SLC35E3, SLC36A3,
SLC52A1, SLC60A2, SLC9A4, SPACA6, SPIRE2, SPMIP5, SUZ12P1, SWSAP1, TBXA2R, TCF23, TESMIN, TLCD2, TMEM105, TMEM116, TMEM145, TMEM213, TMEM236, TMEM266, TRIM73, TSLIG1, TSLIG3C, TSPAN10, TSSC2, TVP23C, U2AF1L4,
UNGP1, UPB1, USHBP1, VENTXP4, VRK3, WTIP, XPNPEP3, YWHAQP5, ZBTB25, ZBTB8A, ZBTB8B, ZC3H10, ZDHHC24, ZKSCAN3, ZNF157, ZNF26, ZNF273, ZNF283, ZNF347, ZNF382, ZNF383, ZNF396, ZNF419, ZNF431, ZNF506,
ZNF527, ZNF530, ZNF556, ZNF583, ZNF665, ZNF674, ZNF70, ZNF713, ZNF716, ZNF726, ZNF766, ZNF791, ZNF793, ZNF8, ZNF814, ZNF835, ZNF850, ZNF891, ZNF90, ZNF969P, ZNF99, ZSCAN5A, ZSWIM7, ZYG11A
